Single cell expression cluster 63: Cytotrophoblasts - Basic cellular functions
Homo sapiens, Human Protein Atlas

Genes (220):
BMP7, ALG10B, MAGEF1, APEX2, ADGRG1, XRCC1, ECI2, TMEM69, GGH, B3GAT3, SIAH2, ATIC, RPIA, DDB1, BEX4, MEN1, LEMD2, C8orf58, ELAC2, COASY, SMAGP, AAAS, POLR2G, TRBV20OR9-2, RCC1L,
TFAP2C, COQ5, EIF2AK1, MTERF3, POP7, PEF1, RAD1, FADD, SLC27A2, MUL1, DUSP9, CDO1, PRSS16, KCNG1, QPRT, GGCT, ALG6, DCAF4, HIC2, SLC6A4, ZNF354B, CROT, FN3KRP, TENM3, UCK1,
TRIML2, MORC4, KYAT3, ZNF823, TAF6, TCEAL9, L1TD1, ZNF268, MRPL44, SH3GLB2, LRPAP1, SP6, PEG3, PARS2, TOR1A, VGLL1, FAM3A, PPP4C, THNSL2, AP1S1, PARP1, ALDH7A1, RHBDD3, PEG10, NRK,
TMEM60, SOX14, CASTOR1, MANBAL, DFFA, TRIAP1, ACSS1, MED16, SUOX, NFU1, TEPSIN, EFEMP1, PMPCA, IDH1, ANAPC2, CDC42EP1, MAP7D2, HMGN3, PAK6, SMUG1, RBBP7, ECH1, AKTIP, TMEM115, BCAP31,
TARBP2, NXPH4, MLLT1, SLC39A1, EXTL2, MGST3, BRD4, RMI2, PPIL1, ZSCAN10, PMPCB, MCM5, SLC29A1, ERAL1, SIGLEC6, INTS14, ABT1, MBNL3, MAGED1, GRAMD2A, E2F4, TOMM34, ADPRS, USP27X, RTL8B,
LIN28B, PAGE4, ENTPD6, TINAGL1, TMED1, SMYD2, SYNE4, CLTA, CHST14, ELP6, FBN2, NELFCD, PPP1R8, LMF2, MICALL1, XKR8, APELA, FOXO4, LCMT1, UNC50, AMELY, EPN3, VWA1, ZNG1A, SNX12,
AKR1B1, XAGE3, FBXO27, GSDME, ADRB1, IGF2BP3, NMRAL1, CARD18, MAGEA8, BCAM, C2orf68, UNG, RCE1, PIDD1, DOLK, PIGO, COMT, GJB7, MRFAP1, YIPF1, KANK4, ZFYVE19, CDIPT, IDH2, RTN2,
HDGFL2, SLC29A3, HPDL, XRCC6, DEGS1, P2RY6, STK25, EIF1AY, ZSWIM7, EIF2B1, DNMT1, MSX2, IGDCC3, GLDC, OR2F1, ZDHHC12, RIC8A, LARGE2, ZNF763, BLOC1S4, MDFI, ERVMER34-1, MRPL48, SCAMP2, TIMMDC1,
PRKCSH, BEX3, PHYH, ISYNA1, PRPF19, EMG1, ZAN, THOC6, VSTM5, CCDC71, SLC35B4, IFI6, BLMH, CPT2, CPSF4, TMEM150A, SMS, ENOPH1, RGPD1, DMAP1
